Organism: Drosophila melanogaster
Source: FlyBase metabolic pathways

Members (3):
- Xxylt (Xyloside xylosyltransferase)
- rumi (rumi)
- shams (shams)

Pathway: Protein o-glucosylation (POGLC)
Identifier: FBgg0002107
Parent terms: subgroup of Protein o-glycosylation (POGLY)
